# AHR Signaling in M1 Macrophages Function

Organism: Homo sapiens
Source: Enrichr library Elsevier Pathway Collection
Set type: genes taking part in a curated pathway
Resource: http://www.transgene.ru/disease-pathways/

Genes (23):
JAK2, HDC, CYP24A1, TIRAP, MAF, IFNGR2, TLR4, IKBKG, ITGB7, TRAF6, AHR, IL12B, IFNGR1, IFNG, IRAK4, JAK1, IRAK1, TNF, STAT1, NFKBIA, IL6, MYD88, CD14
